Gene set: epcam
Species: Homo sapiens
Database: Harmonizome dataset GeneRIF Biological Term Annotations
Description: epithelial cell adhesion molecule. This gene encodes a carcinoma-associated antigen and is a member of a family that includes at least two type I membrane proteins. This antigen is expressed on most normal epithelial cells and gastrointestinal carcinomas and functions as a homotypic calcium-independent cell adhesion molecule. The antigen is being used as a target for immunotherapy treatment of human carcinomas. Mutations in this gene result in congenital tufting enteropathy. [provided by RefSeq, Dec 2008] (NCBI Entrez Gene Database, 4072)
Set type: biological term
Association: gene-biological term associations from literature-supported statements describing functions of genes
Measurement: association by literature curation

Genes (37):
- AFP (alpha fetoprotein)
- ALDH1A1 (aldehyde dehydrogenase 1 family member A1)
- BIRC5 (baculoviral IAP repeat containing 5)
- CALB2 (calbindin 2)
- CCN4 (cellular communication network factor 4)
- CCND1 (cyclin D1)
- CD24 (CD24 molecule)
- CD44 (CD44 molecule (IN blood group))
- CDH1 (cadherin 1)
- CDH2 (cadherin 2)
- CDH3 (cadherin 3)
- CLDN7 (claudin 7)
- CSF1 (colony stimulating factor 1)
- CTNNB1 (catenin beta 1)
- CXCL8 (C-X-C motif chemokine ligand 8)
- EPCAM (epithelial cell adhesion molecule)
- ERAP2 (endoplasmic reticulum aminopeptidase 2)
- ERBB2 (erb-b2 receptor tyrosine kinase 2)
- FOLR1 (folate receptor alpha)
- GPA33 (glycoprotein A33)
- GPNMB (glycoprotein nmb)
- IFNAR2 (interferon alpha and beta receptor subunit 2)
- JUN (Jun proto-oncogene, AP-1 transcription factor subunit)
- KRT19 (keratin 19)
- L1CAM (L1 cell adhesion molecule)
- MAML1 (mastermind like transcriptional coactivator 1)
- MLH1 (mutL homolog 1)
- MMP7 (matrix metallopeptidase 7)
- MSH2 (mutS homolog 2)
- MTOR (mechanistic target of rapamycin kinase)
- PIK3CG (phosphatidylinositol-4,5-bisphosphate 3-kinase catalytic subunit gamma)
- PTGS2 (prostaglandin-endoperoxide synthase 2)
- PTTG1 (PTTG1 regulator of sister chromatid separation, securin)
- TP53 (tumor protein p53)
- TSPAN8 (tetraspanin 8)
- VCAM1 (vascular cell adhesion molecule 1)
- VEGFA (vascular endothelial growth factor A)
